# r8 portion of the hypoglossal motor nucleus

Organism: Mus musculus
Source: Enrichr library Allen Brain Atlas
Set type: genes expressed above or below the brain average in a brain structure
Resource: http://www.brain-map.org/

Up-regulated or higher (301):
A4galt, Aass, Abca7, Abcc2, Abcc5, Acadl, Ace, Acly, Adam19, Adamts10, Adamts6, Adamtsl2, Ak8, Akap12, Akap8, Alms1, Mak, Alx1, Ampd3, Anapc2, Ankrd28, Ankrd35, Ankrd55, Ano6, Antkmt,
Arhgap28, Arhgef15, Asb2, Asnsd1, Atic, Atmin, Atp5mf, Atpaf2, Avl9, B3gat3, Baz2b, Bivm, C17ORF70, C18ORF54, C2cd2, C2ORF43, C9ORF89, Capn1, Catsper2, Catsper3, Ccdc61, Cd164, Cdc25a, Cdkn2b, Chodl,
Cisd3, Clcn6, Clybl, Cnga4, Cnmd, Col13a1, Cpt1a, Cradd, Crat, Csk, Cst11, Cyp51, Dcdc5, Det1, Dffa, Dgkq, Dlec1, Dmac2l, Dnai3, Dnajb7, Dnase1l1, Dnttip2, Dusp12, Dydc2, Echs1,
Edem1, Edil3, Elf4, Elovl7, Endog, Eral1, Etfrf1, Exoc6b, Exog, F7, F9, Fam120b, Fam234a, Fau, Fggy, Frem1, Frs3, Fzd4, Gabra6, Gabrr2, Galr2, Gan, Gas2l1, Gbf1, Gem,
Gfra3, Gng12, Gpx1, Grm6, Gtf3a, H1f8, Hadha, Hars2, Hspb1, Hspb8, Ide, Idh1, Ier3ip1, Ifne, Igfbp3, Insrr, Iqch, Isoc1, Itga11, Itga3, Itprip, Kcna5, Kcnj14, Kcnk9, Kctd10,
Kif3a, Krt40, Krtcap2, Lad1, Lama1, Layn, Lcn6, Ldhd, Ldlr, Lgals1, Lhfpl2, Lmf1, LOC101929469, Lrat, Lrrc14, Lrriq4, Lrsam1, M6pr, Mab21l2, Map2k3, Mast4, Mbtps2, Mc4r, Med21, Med8,
Metap1, Mgat4a, Micos10, Mlf1, Mmp27, Mmut, Mrpl11, Mrpl35, Mrpl54, Mrps25, Msn, Msto1, Mtor, Mtrex, Myh7, Myom2, Ncoa4, Nfatc2ip, Nhs, Nme5, Nphp4, Nploc4, Npr1, Nrbp1, Ntrk1,
Nxn, Odad2, OR51T1, P2rx6, Pacrg, Pafah1b3, Parva, Parvb, Pbx1, Pdcd6ip, Pdcl, Pdss2, Peli3, Pias4, Pld4, Ppil1, Ppip5k2, Ppp1r3f, Prelp, Prpf3, Psen1, Psma7, Psmb2, Ptafr, Ptgr2,
Ptpn18, Ptpn7, Rab9, Raver1, Rb1cc1, Rbm3, Rbms3, Rem1, Rerg, Rnft2, Rpl12, Rragc, Rrm1, Rrm2b, Rtl5, Rufy4, Runx1, S100a10, Sack1e, Sacm1l, Scamp3, Scarb1, Scn9a, Scpep1, Scrib,
Sec24a, Selenon, Sema3d, Senp5, SERPINA3, Sgsm3, Sh3bp5l, Skp2, Slc18a3, Slc24a5, Slc25a30, Slc25a31, Slc35f2, Slc38a4, Slc44a2, Slco1c1, Smg6, Snapc1, Snrnp35, Snrpd2, Snx22, Snx32, Snx6, Spata7, Spint4,
Spmap2, Spr, Stard13, Stk32a, Stk33, Suox, Syn3, Sync, TAS2R4, Me1, Tekt4, Thtpa, Thumpd2, Tm9sf4, Tmco1, Tmem192, Tmem39a, Tmem62, Tmprss11f, Tns2, Traf7, Trappc1, Trappc4, Trmt112, Tshz2,
Tspan17, Tssc4, Ttc12, TTC30A, Ttc34, Tubb1, Tubgcp6, Ube2n, Ufd1, Usp48, Usp5, Utp15, Utp3, Uts2, Vapb, Vdr, Vit, Vkorc1l1, Vsx2, Wdr45, Wfikkn1, Wif1, Wt1, Xcl1, Zbtb8os,
Zfp622

Down-regulated or lower (300):
Megf6, Rgmb, Tmem116, Mos, Nxnl1, Snrnp70, Rbm28, Cd7, Gfra2, Zfp692, Fbp2, Pex7, Araf, Piga, Rictor, Serinc4, Med7, Pdzd8, Dctn2, Serpina6, Nkapl, Gna15, Mmp13, Xrcc4, Rcn3,
Dcakd, Ccnb2, Fam32a, Fcna, Abhd13, Inpp5d, Mboat2, Nme8, Rpap2, KIAA1324, Padi6, Pus7, Ptges3l, Ftsj1, Ghdc, CMTM2, Crip3, Nipal2, Nqo2, Lmbr1, Fcamr, Eng, Fabp4, Tpk1, Trip13,
Or2t1, Ctsw, Nono, Zfp36, Pum1, Med22, Cpxm2, Ada, Rad9b, Dtx2, ZNF777, Eif3m, Sfxn2, Cdx1, CTRB2, Prnd, Thbs1, Nans, Kbtbd4, Tbr1, Miox, Itgb3, C9ORF135, Rad51c, Cog2,
Mettl22, Cwc27, Zc3h12d, Lmcd1, Cdca3, Eif4ebp2, Dgkk, Agxt, Nfe2, Atf7ip, Nup37, Pogk, Brox, Yipf5, Plscr1, Rapgef3, Tmem150a, Bloc1s3, Cd209b, Irf2, Tbc1d10a, Bhlha15, Tia1, Htra4, Slc23a1,
Ptpn13, Etv1, Tox3, Il24, Nags, Diaph3, Ugt2b5, Chac2, C9ORF152, Fkbp14, Capg, Mapk7, Mtmr10, Nnmt, Fam47c, Tdrd3, Acsm5, Tcap, Icam4, Kctd13, Psmb8, Yipf4, Rab5c, Ttc8, Pigl,
Slc20a2, Reep3, Gsta3, Rrh, Scly, Dgat2, Prkd3, Cdc40, Ms4a2, TPD52L3, Klhl28, Ddx46, Aebp2, Lhfpl4, Rnf180, Eif2b2, Srpx2, Rpl27, C11ORF30, Clip1, 1700024G13Rik, Baiap2l2, Lrrc42, Apip, Brix1,
Naa35, Slc66a1, C14ORF105, Nop16, Pikfyve, Tex13a, Fgg, Mdfi, Fbxo32, Nup42, C1rl, Ang, Tex13b, Cpn1, Krt80, Gtf2e2, Zfp46, Fam89a, Ctse, Rbmx2, Zfp143, Fgf3, Tnnc1, Tssk2, Dhfr,
Nhej1, Prss37, C1qtnf2, Csn3, Bspry, Grxcr1, Tlcd4, Olr1, Tmem144, Epgn, Ltb4r1, Mmp20, Fam133b, Nadsyn1, Cldn18, Bmp15, C2ORF73, Ssx2ip, Smpd2, Ptk2, Gulp1, Aadac, Dnase1, Hyal1, Gga1,
Or4b1, Fam167b, Sirt7, Tagap, Sh3bp2, Zfp638, Lipm, Apoc4, Pole2, Zswim5, Glod5, Tmem17, Tert, Tmem154, Emp3, Usp30, Tbc1d8, Litaf, Col22a1, Lsm1, Fank1, Slc25a38, Rbp3, Fbxo4, C1ORF56,
Ido2, Mad2l2, Mccc2, Lyplal1, Spin4, Rptn, Nemp1, Poglut2, Pdc, Pla2g1b, Bcl2l14, B9d2, Larp4b, Trit1, Gatd1, Slc25a21, Klhl31, Apoh, C10ORF32, Lrrc3b, Polr1g, Il23r, Tgm4, Chtf8, Xrcc6,
Bet1l, Omd, Cpt1b, Hsd17b4, Rnase10, Plekhf1, Dpp7, Lyrm2, Slc16a11, Cav3, C11ORF24, ZNF334, Derl1, AIM1, Cd40, Ccdc158, Zcchc9, Sds, Fbp1, Dpyd, Gpat2, Cxcr3, Isl2, Sorcs2, Rnf135,
Lrrc66, Sesn2, Agbl5, Morc1, Aqp3, Rsph14, CYP3A5, Dppa5a, Lcn12, C11ORF49, Apof, Gpr34, Dolk, Cd5, Ace2, Arhgap45, Tuft1, Spata4, Myl6b, C15ORF43, Jmjd8, Lrrc61, Sash3, Trim47, Gpr156
